# MTRF1

Organism: Homo sapiens
Source: miEAA, miRTarBase mature

microRNAs (2):
hsa-miR-26a-5p hsa-miR-18a-3p
